Organism: Homo sapiens
Source: Gene Ontology annotations
Aspect: cellular component
Evidence codes: TAS traceable author statement

Genes annotated directly (1):
- GNB5 (G protein subunit beta 5): part of, TAS PMID:27677260

Further genes annotated to more specific terms (11):
- FLCN (folliculin)
- FNIP1 (folliculin interacting protein 1)
- FNIP2 (folliculin interacting protein 2)
- LAMTOR1
- LAMTOR2
- LAMTOR3
- LAMTOR4
- LAMTOR5
- RRAGA (Ras related GTP binding A)
- RRAGC (Ras related GTP binding C)
- SLC38A9 (solute carrier family 38 member 9)

GO term: GTPase activator complex
A protein complex which is capable of GTPase activator activity.
Identifier: GO:1902773
Parent terms: is a enzyme activator complex
Child terms with annotated genes: FNIP-folliculin RagC/D GAP (11)
